# agammaglobulinemia 9

Organism: Mus musculus
Source: Alliance of Genome Resources disease annotations
Evidence codes: IEA electronic annotation

An agammaglobulinemia that is characterized by recurrent bacterial infections associated with agammaglobulinemia and absence of circulating B cells and that has material basis in homozygous or compound heterozygous mutation in the SLC39A7 gene on chromosome 6p21.

Associated genes (1):
- Slc39a7 (solute carrier family 39 (zinc transporter), member 7): implicated via orthology, IEA based on SLC39A7 (Hsa)

Identifier: DOID:0081141
Synonyms: Agammaglobulinemia 9, Autosomal Recessive; agammaglobulinemia, autosomal recessive, due to SLC39A7 defect; AGM9; SLC39A7-RELATED CONDITION
Parent terms: is a autosomal recessive disease; is a agammaglobulinemia
